MP:0000219 increased neutrophil cell number
Mus musculus, Enrichr library MGI Mammalian Phenotype 2017

Set type: genes associated with a phenotype

Genes (135):
Ifi204, Ikzf3, Ptpn6, Selplg, Lta, Usp21, Bmal1, Kmt2e, Akna, Zfpm1, Ldha, Foxn1, Rac2, Slc33a1, Prex1, Abcg1, Spi1, Trib1, Fas, Pilra, Ptprc, Pik3cg, Syk, Il2rb, Gpr65,
Dsg3, Cmklr1, Sos1, Tnip1, Duoxa2, Fzd9, Zbtb46, Flt3l, Wdr1, Pik3c2a, B4galt1, Lepr, Inpp5d, Zfp36, Kdm5a, Cxcr2, Il2rg, Ly6a, Tnfaip8, Kras, Nedd4l, Fasl, Cd59a, Itgal, Lgals9,
Spta1, Ankrd27, Gmds, Il5, Gcnt1, Zdhhc13, C8ORF4, Jak3, Ptch2, Nlrp3, C9orf72, Sftpd, Timp1, Bcr, Irf8, Smad3, Setdb2, Ccr4, Smap1, Ciz1, Fut4, Lcn2, Diaph1, Mefv, Pik3cd,
Hprt1, Kmt2a, Pomt1, Tlx1, Fes, Spink5, Raf1, C2ORF80, Thbs1, Usp25, Lyn, Smpdl3b, Sh2b3, Col17a1, Nckap1l, Tet2, Selp, St6gal1, Ppp2r1b, Cyp1a1, Icam1, Gata1, Sele, Ank1, Tnfrsf11a,
Galnt18, Mir223, Prkdc, Was, Prtn3, Slc35c1, Asah1, Id1, Socs3, Il6st, Camp, CCL13, Ier3, Bach2, Ptpn11, C4a, Tnf, Coro1a, Gsn, Rbp1, Vtcn1, Mir142hg, Cdh5, Timp2, Plac8,
Gnai2, Itgb2, Dyrk1b, Slfn2, Fcgr2b, Clca1, Rela, B4galnt2, Itgam, Ehmt1
